Organism: Bos taurus
Source: Gene Ontology annotations
Aspect: cellular component
Evidence codes: IBA biological aspect of ancestor; IEA electronic annotation; ISS sequence or structural similarity

Genes annotated directly (4):
- PKD1: part of, IEA
- PKD2: part of, ISS
- TRPC1: part of, IBA; IEA
- TRPC5: part of, IEA

Genes annotated directly: part of, IBA (5):
TRPC6, TRPC3, TRPC2, TRPC7, TRPC4

Further genes annotated to more specific terms (171):
CATSPER3, LRRC26, SCN3B, KCNB1, KCNG4, ATP5MF, ATP6, CNGA1, CATSPER1, KCNV2, KCNJ3, STX1A, HCN2, CCDC51, HCN1, ATP5F1C, CALM2, SCNN1G, CNTNAP2, TRPV6, CACNA1C, RYR2, CNGB3, CATSPER4, KCNMB2,
MCUB, ATP5PO, KCNIP3, GRIK4, UNC80, CACHD1, KCNAB1, EFCAB9, SCN4B, CACNA1A, MCU, KCNS2, CACNG4, GRIK5, KCNQ4, SCN11A, KCND1, KCNK1, LOC132345191, KCNF1, KCNMB4, CACNA1I, CNGB1, KCNS1, KCNV1,
A0AAA9S5Y6, FKBP1A, SCN7A, ATP5PB, CATSPER2, SCN8A, MICU3, KCNQ5, SCN2B, ATP5ME, KCNJ9, KCNH2, CATSPERZ, ATP5MC3, ATP5PF, RYR1, KCNJ2, CACNA1G, SCN1B, ATP5MG, A0ABI0NZB8, KCNK4, CATSPERG, KCNS3, CNGA3,
CACNA2D1, KCNA7, LOC132343201, TRPV5, ATP5MJ, HSPA2, ATP5MK, CACNB3, CACNG2, ATP5F1E, SCNN1B, ABCC8, CATSPERB, DPP6, SCN1A, KCNMA1, CACNG7, CATSPERD, KCND2, KCNA1, TRPM4, KCNA4, A0A3Q1LZR6, SCNN1A, KCND3,
ATP5F1D, A0A3Q1M7G3, DPP10, KCNA3, KCNA5, STAC3, AKAP6, CACNB4, KCNQ1, SMDT1, AKAP9, SCN10A, KCNB2, KCNA2, KCNG2, KCNAB2, SCN2A, SCN5A, KCNH1, CACNA1D, CACNA1B, KCNC4, KCNJ5, ATP5MC1, CACNB2,
CNGA2, HCN3, CNGA4, CACNA2D3, ATP8, KCNC2, ATP5F1A, KCNG1, NALCN, ATP5F1B, SCN4A, CATSPERE, HCN4, LRRC55, CACNA1S, LOC101906916, LOC788745, ATP5PD, CATSPERH, LOC132345003, KCNA10, ATP5MC2, KCNC3, KCNIP4, PKD2L1,
MICU1, CACNG6, KCNMB1, NALF1, CACNB1, KCNH5, HTR3A, ABCB8, HTR3B, KCNG3, CACNG1, KCNA6, VAMP2, LRRC38, KCNQ3, KCNC1, SCN9A, KCNQ2, FKBP1B, CACNA1E, CACNA1F

GO term: cation channel complex
An ion channel complex through which cations pass.
Identifier: GO:0034703
Parent terms: is a monoatomic ion channel complex
Child terms with annotated genes: intracellular cyclic nucleotide activated cation channel complex (6); calcium channel complex (50); potassium channel complex (68); sodium channel complex (22); proton-transporting ATP synthase complex (28); serotonin-activated cation-selective channel complex (2)
